microRNA set: TCHP
Species: Homo sapiens
Database: miEAA, miRTarBase mature

microRNAs (8):
- hsa-miR-192-5p
- hsa-miR-215-5p
- hsa-miR-3149
- hsa-miR-4438
- hsa-miR-4742-5p
- hsa-miR-484
- hsa-miR-6872-3p
- hsa-miR-92a-3p
